GO term: double-strand break repair via single-strand annealing
Species: Canis lupus familiaris
Database: Gene Ontology annotations
Description: Repair of a DSB made between two repeated sequences oriented in the same direction occurs primarily by the single strand annealing pathway. The ends of the break are processed by a 5' to 3' exonuclease, exposing complementary single-strand regions of the direct repeats that can anneal, resulting in a deletion of the unique DNA between the direct repeats.
Identifier: GO:0045002
Parent terms: is a double-strand break repair
Child terms with annotated genes: DNA double-strand break processing involved in repair via single-strand annealing (6)
Aspect: biological process
Evidence codes: IBA biological aspect of ancestor; IEA electronic annotation

Genes annotated directly (1):
- RAD52 (RAD52 homolog, DNA repair protein): involved in, IEA; IBA

Further genes annotated to more specific terms (5):
- HELQ (helicase, POLQ like)
- POLQ (DNA polymerase theta)
- RBBP8 (RB binding protein 8, endonuclease)
- RNF138 (ring finger protein 138)
- SLX4 (SLX4 structure-specific endonuclease subunit)
